Organism: Homo sapiens
Source: Enrichr library Jensen DISEASES
Set type: genes associated with a disease
Resource: http://diseases.jensenlab.org/

Genes (9):
ARHGAP1, CTNS, CUBN, E7EVH7, EHHADH, FAH, FGF23, INPP5E, SLC17A1

Gene list: Fanconi syndrome
